# MOXIFLOXACIN

Organism: Homo sapiens
Source: Probes & Drugs

Targets (11):
- KCNH2 (potassium voltage-gated channel subfamily H member 2): biochemical pActivity 4.35
- SCN5A (sodium voltage-gated channel alpha subunit 5): biochemical pActivity 4.4; cellular pActivity 4.4
- GYRA: biochemical pActivity 4.95
- OPRK1 (opioid receptor kappa 1): biochemical pActivity 6.5
- GYRB: biochemical pActivity 4.95
- TOP2A (DNA topoisomerase II alpha): inhibitor
- CHRM1 (cholinergic receptor muscarinic 1): cellular pActivity 5.09
- SKA: biochemical pActivity 6.77
- PARC: biochemical pActivity 6.1
- PON1 (paraoxonase 1): inhibitor
- PARE: inhibitor; drug target
